# OLIG3

Organism: Homo sapiens
Source: miEAA, miRTarBase mature

microRNAs (26):
hsa-miR-1251-5p, hsa-miR-130b-5p, hsa-miR-1324, hsa-miR-136-5p, hsa-miR-335-5p, hsa-miR-3615, hsa-miR-4729, hsa-miR-4753-3p, hsa-miR-4768-5p, hsa-miR-506-5p, hsa-miR-517-5p, hsa-miR-5696, hsa-miR-579-3p, hsa-miR-593-3p, hsa-miR-6074, hsa-miR-664a-3p, hsa-miR-664b-3p, hsa-miR-6809-3p, hsa-miR-6817-3p, hsa-miR-6818-3p, hsa-miR-6833-3p, hsa-miR-6845-3p, hsa-miR-6873-3p, hsa-miR-6895-3p, hsa-miR-7110-3p,
hsa-miR-892c-5p
